TP53-20018659-R1E-MOUSE
Mus musculus (genes given as human orthologs), Harmonizome dataset ChEA Transcription Factor Targets 2022

Study: PMID:20018659
Set type: transcription factor
Association: target gene-transcription factor associations from low-throughput or high-throughput transcription factor functional studies
Measurement: association by data aggregation

Genes (907):
ENPP1, CYP1B1, NTN1, SHKBP1, LHX6, EMX1, RBM38, WNT5A, CAPZB, JMJD6, OVOL1, BCAN, HYAL1, GRIA3, LIF, PPP2R2C, TRIM32, SLC25A21, EPHX1, AGPAT4, ITPKB, PLEKHH3, HOXD12, SLITRK5, NODAL,
OXT, GAB1, EGR3, WNT3, BCL11A, IRX1, DLX1, RGL1, DMRT3, FGF10, PML, BIRC5, HAND2, CD80, ANXA8, ASCL1, FTCD, HMX1, ST14, CEBPA, ATF3, KRTAP3-2, GCNT2, WNT16, NFIL3,
ITGB4, HOXD13, CYP24A1, MDGA2, SLC24A4, OTP, SIX1, MAB21L1, DACH1, WNT11, HOXD1, NTNG2, NKX2-5, IL15RA, NUCKS1, IGF2, NTNG1, RTN4RL1, RHOD, RSPO3, PFDN4, HELT, SLC30A3, CCR4, CDH22,
EDARADD, GDF6, FEV, LEO1, CACNA1H, GDF7, BCL2, PGF, PBX3, FOXL1, STC2, FZD6, PTP4A1, PDLIM1, DAGLA, PTGER4, WNT10B, CYP26A1, LRFN5, CALN1, ALDH4A1, FOXE3, DHX15, SLC45A1, GNA13,
NFIC, CDKN1C, TBX4, ACVR1B, PAX6, CD38, SOX18, PRPH2, PPP5C, KCNC2, OVOL2, SMPD4, POLR3D, HOXA9, ABHD4, COL12A1, DET1, HOXA10, MID1IP1, ALAD, MEOX2, PAX1, FOXB1, CSMD1, ULK1,
UNC5B, PAX8, GBA1LP, ARMC9, NFIA, CACNB3, JPH2, LHX1, KCNA1, HOXC11, FGF16, EBF2, ADAMTS19, GPX3, NR2F1, IER5L, VAX2, CHCHD5, AK1, TMEM132E, BARX1, MAPKAPK3, MKX, SGPP1, PMAIP1,
NSG1, ISL1, GHSR, ACAD11, HTRA1, CCDC122, PMM1, HTR1A, TMEM14A, BMPER, NPY, SORD, ADRA1D, PPM1L, COX6B2, BCOR, ZNF541, PAX9, IKZF3, NKX1-2, TDRD6, UBA2, TFF3, PRDM16, SEZ6L,
MDM2, RYBP, ALX4, BBC3, EDA2R, PTK7, DLX5, SATB2, EED, NELL1, UNK, BIN1, SCN4B, LHX2, PCDHGB6, HS3ST3B1, GATA3, SDC4, IRX3, FOXF2, AGPAT5, SIVA1, RPS19, MAP3K12, ZNRF4,
GJB2, TWIST1, SIGLEC1, MLLT3, LASP1, EI24, KRT5, NCAPH, ART3, MTHFD1, DPP10, PDE7A, ANKRD9, ZEB2, ADCY8, GATA2, CACHD1, GNAL, GGTA1, CASQ2, TAL1, TBX5, PDZRN3, ESRRA, HMGA2,
CRIM1, GABRA5, ADRB3, KIF15, FZD2, HOXC10, TNFRSF10B, SLC2A4, SCARF2, BMP2, ZHX2, DPYD, GABPB1, ERCC5, ROPN1, HERPUD2, OLIG3, HOXC6, NKX2-3, EMX2, DUSP2, PCNT, IGFBP5, TTLL6, TLX3,
CHST2, RBPJL, CAV1, HOXB3, IRF2, PTPRU, LAGE3, TRAF4, EPS8, DLK1, PRRX1, EMD, HOXC13, SIX4, FBXW9, FOXQ1, OXSR1, LIN54, WDR35, NEUROD1, ECEL1, TCF21, SIM2, ASPH, GSTZ1,
TBC1D1, TMEM59L, HPCAL1, HOXB1, FLRT2, TRHDE, PCDH10, SEMA5B, CDKN1A, NOL4, LAPTM4A, RNF38, PDRG1, RFX4, ATG9B, SLC31A2, LATS2, FEZF2, SIX3, SHOX2, ONECUT2, NSMAF, SMAD3, LMX1B, HOXB6,
GNAS, FBN1, IRX5, HOXD11, PCDH1, CDC50B, SGCB, ADAMTS5, CXXC4, PRKG1, EPHA7, CHD9, ZBTB7C, CDC34, CXCR4, ADAM8, GFRA4, PCDHGA9, RPL31, WNT3A, NR2E1, RAD23B, PAX5, RGS7BP, PRKRA,
PITX1, FBXW7, SLC22A6, HOXC9, NTRK3, DMRTA2, JPH1, KREMEN1, DYRK3, GSC, OPCML, PRDM6, DHX35, SVOP, SIM1, SMAD6, CDK5R2, FZD8, INPP5B, HOXA2, NEUROG2, MREG, FOXC2, E2F7, DIO3,
FOS, ISL2, TBX1, DEPDC7, FGFR3, IRS4, UBTD1, ADRA2A, DNTT, NPTX1, TSKU, PPP3CB, RABGEF1, PPIL3, ACAD8, KRT33A, MYLK, VAMP2, PITX2, HOXA6, ABCB8, CPEB2, SIX6, AAAS, MGAT5B,
CCDC60, HTR2C, TBX2, CHRNE, MGMT, GDNF, TRERF1, MLF2, SHH, ASS1, FOXD3, PWP2, KCNK13, AXL, RAB3IL1, FOXL2, UNC5D, SLC12A8, OLFM1, HSPB8, KRT35, LRTM1, RPH3AL, DGKZ, NKX6-2,
FGF8, AKR1B1, WHRN, NEFM, PLXNA1, NR4A2, HMX3, TBXA2R, PHLDA3, EPOR, RORA, FOXG1, INSM1, SEMA6A, PLXDC2, B3GNT7, TMED3, ESPN, NPEPPS, MESP2, COMMD3, FOXC1, SLC12A7, GATA5, CLDN4,
NKX6-1, ETV4, IRX2, HOXA5, PHOX2B, NUBP1, ONECUT1, MAPK8, CRLF1, KLHL26, OTX1, PELI2, EGR2, AVPI1, NBL1, SCRN2, NEUROG1, FMO3, SP8, DNAJB5, KREMEN2, SFRP5, CDH11, LEF1, ZFPM2,
STOX2, BARHL2, TEF, GTF3C1, CLIC1, PAPLN, DMRT2, TLX2, PFDN5, GFER, SERPINE2, CPZ, TMC8, LHX8, GLP1R, SIRPA, GBX2, SREBF1, GSE1, ADM, THYN1, HOXD9, WNT8A, DLX3, DLX4,
OGN, ANKK1, GNB1L, HPSE, PPARD, PCDH8, MSX2, ZBTB16, TPM1, LBX1, FOXA1, SCN3B, C1QL2, EVPL, NRN1, GFRA1, SUSD4, PDGFRA, MEIS1, THRB, FOXB2, NPR3, KCNJ4, CNNM4, SH3BP1,
FZD1, PDX1, MAB21L2, NFATC2, GATA6, RHBDF2, DIABLO, PLCD4, PAPPA, METTL6, COL4A2, RAB21, KCNQ5, NPAS3, PDGFA, CAD, RRM2, GRHL2, TMEM63B, PAQR9, PTGER3, GJA1, PDZD7, VWC2, DBX1,
POU4F3, POU4F1, DDX59, ARL8A, HOXA11, DHH, KRT15, RPL9, GNA15, GFRA2, SBSN, MBD6, LGALS3BP, RETSAT, PLXND1, HSF4, BCL11B, PCDH7, SLC27A3, CTSD, FOXN1, PDCL, SBK1, PDE10A, SALL3,
SPSB4, BARX2, PARP8, NR2F2, OSR2, ADRA2B, CCND2, IGF2BP3, ARHGAP28, GPC6, RGS6, NFATC1, ENC1, ART4, GPC1, CBX4, HOXB4, TBX15, CBX8, OLIG1, EBF1, ZMAT3, LAMP3, CD14, MSX1,
TGM1, ADRB1, ESX1, DGKA, GREM1, EOMES, BMI1, SOX21, P2RY2, ZBTB7B, FBN2, WDR18, POU4F2, DLX2, TBX18, RNF41, DPF3, ZIC2, FST, KCNA2, ST3GAL1, TNFRSF18, DLL4, KCTD8, SORBS1,
NEFL, KCNIP2, TLX1, OCIAD1, PRKD2, TGFBR3, CXCL1, SOX7, SSTR1, DCXR, NHLH2, SLIT2, PKP1, NUDT18, DVL3, CHRM3, ASTN2, HIVEP2, POU3F1, APRT, POU3F2, PTHLH, GRIA4, RCHY1, NEUROD2,
LZIC, EFNA5, ATXN1, NELL2, LRIG3, FOXA2, PLTP, CBLN2, FOXD1, CLPP, CDKN2C, SCUBE3, TMEM43, FAS, MATN1, SOX9, PLK2, LHX5, WNT9B, PSRC1, EPHB1, PCDHGA10, SGPP2, RPRML, WNT1,
NPSR1, HES7, HOXA4, GRB10, PTPRS, PPP1R3C, DDIT4L, LHX9, KLRG1, PSD2, BRD2, EVX2, CDX2, SULF2, SYNC, LRRTM1, TLL1, HSPA2, FOXE1, FOSL1, SLC33A1, TRIB2, NANOS1, SATB1, RHOF,
CRHR1, SMARCA2, TEK, ALX3, NKX2-2, SLC22A14, PRDM8, GPR88, HOXA13, CKAP2, SEC14L3, KLF9, NME4, BTG2, VAX1, ZIC1, SAP30BP, EFHD1, PSG1, GTF3A, SH2B1, RAP2B, SIX2, SIDT1, MICAL3,
REV1, CBLN1, USP27X, PAX3, INA, SPRYD4, WNT7B, OLIG2, REPIN1, NRARP, PCDH17, EYA4, HS6ST2, HOXD4, RPS27L, MMP2, MAPRE3, FRZB, GRID1, ABHD12, IL15, EFS, BCL2L10, DDIT4, RGL3,
FBXO34, CPT1C, FREM2, UNCX, NUDCD2, ZFP36L1, DMBX1, PARS2, SPHK1, NEUROG3, DDR1, PKNOX2, RIN1, RBMY1A1, KLHDC7A, TRAF3IP2, ASTL, WNT8B, HSD17B1, KCNK9, FBXL3, NTRK2, ACOT1, IRAK1BP1, ALOX5,
SOBP, ADCK5, PAX2, RARA, HOXC5, GADD45G, TGFB2, CCNG1, CCBE1, IHH, FLT1, COL13A1, ISLR2, CCNF, HEY2, SLC35D3, BSX, MARCKSL1, DMRT1, DNAJC9, FGF5, HOXB5, BAX, CIDEB, TENT4A,
RNF123, SORCS3, TNFRSF19, PA2G4, MAN2B1, YEATS2, GRINA, TSHZ1, SESN2, CSNK1G1, ZMIZ1, CDKN2A, POU3F3, NEU3, PFDN6, LMX1A, LONRF3, WSCD1, WNT9A, NFAM1, SP9, HOXA1, PODXL, GDF15, LMO2,
GRIN2A, RUNX1, RNF4, PCDHGB7, CORT, TBX20, ZIC4, ANGPTL2, TBR1, ADRB2, SAC3D1, HS3ST3A1, COL4A1, HOXD10, ENG, SPON2, SLC38A2, DEFA6, SPON1, PARVB, CARHSP1, GATA4, P2RY6, FZD10, CCNI,
OTX2, FLI1, DISC1, ALCAM, C1QL1, GFI1, EXOC4, RASGRF1, PRMT1, TUBB6, CRYBA2, HRK, CDH8, MAP3K9, TRIM11, RPL19, BET1L, SOX11, HOXC12, CAPNS1, CNGA3, DUOX2, WT1, MEPE, RELN,
FOXD2, PTMA, DUSP4, AEBP2, VIM, SLC19A2, EN2, HCFC1R1, BTG3, BAHD1, GTSE1, EVX1, PCGF3, SOX17, HOXC8, UBL3, PLOD2, HAND1, PTF1A, ONECUT3, KRT18, COL18A1, COL2A1, HS3ST6, PAX7,
CANX, ITGAX, SLC35E4, RBCK1, RHBDL1, MAFB, GALR1, BMP6, VGLL2, MMRN2, RSRC1, PROX1, SHC3, FGF9, LOX, FOXD4, HOXB9, GAD2, APAF1, YLPM1, CASC3, VGF, TAP1, EN1, KCNG3,
HOXB13, FGF4, NOG, PITPNC1, IGSF21, FECH, DUSP15
